# PMC8519939-41525 2021 248 MOESM5 ESM.xlsx-LTE2 UP V1 DN-Ensemble Gene ID

Organism: Homo sapiens
Source: Enrichr library Rummagene signatures
Set type: gene sets mined from supplementary tables of open-access papers
Resource: https://rummagene.com/

Labelled up (204):
UGCG, USP25, TFPI2, LGALS3BP, SVIL, ZNF268, NCOR2, OAS2, BCL2L11, TRIM14, H3C15, EPB41L2, CBLL2, SYTL2, MTCL1, IFIT1, INPP5F, GCA, ISG15, LGR4, LPGAT1, MOCOS, IFI35, UTP14C, PPM1E,
CCN5, SLC16A1, NIP7, TAF12, CEBPG, SATB2, PTPRK, ZNF484, CDK8, ELF4, XK, NRP1, BTG3, IL24, PHF11, NOTCH1, PSAT1, ZNF208, FTO, ASCL1, PTBP2, RFWD3, PARP12, GART, STC2,
ADD3, PCSK6, EIF2AK2, PLCB1, OASL, NRIP1, CAV1, H2AC8, DDX60, EGR3, ZNF493, BMERB1, CBLL1, MYO10, PTGES, KAZN, BHLHE41, MICA, OAS1, SP110, SLC24A3, CNN2, USP18, IGSF1, RRN3,
WIPF1, CRABP1, ZNF729, TSPO, ZNF600, PSMB9, PLSCR1, KLF4, ARMCX5, ANXA3, H2AC4, CAP2, SLC6A14, RHOBTB3, TFAP2A, DNAJB14, ATF3, SAMHD1, GEM, IFIH1, ID1, AMMECR1, ELOVL2, IRF9, MDK,
IFITM3, HERC6, JAG1, MGP, NUP58, DLC1, SOX3, N4BP2L2, AMIGO2, CALB2, SLC7A11, USP41P, IFI27L2, RAB31, H3C2, UBE2L6, LAMP3, CBFA2T3, SLC1A1, MTMR6, NAV2, GPER1, IFI44L, H3C13, CASP8,
IRF7, JMJD1C, GADD45A, BST2, CHN1, NPY1R, IFI27, H3C14, RMC1, AGTR1, SLC16A7, ZNF107, IFRD1, HES1, IFI27L1, HSPA13, PSPC1, MICB, EFEMP1, PMAIP1, UTP14A, NFIL3, PDZK1, RRN3P2, MPHOSPH8,
CHD1, GREB1, CALCR, GAL, DTNA, RIF1, LGALS1, PTER, IGF1R, OAS3, NUP160, CA12, ARHGAP12, COL9A3, RPS6KA3, GTF2I, FKTN, IFIT3, DSCAM, FHL2, PEG10, TM4SF1, SP100, POLI, ZMYM2,
TDRD7, ATP8A2, ZNF91, IFITM1, BCL2, TAP1, RNF6, DUSP2, RIGI, NMI, IFI44, GRB10, NCBP1, JAK2, POT1, GFRA1, PRSS23, CSTF2T, PDLIM3, ALG13, IFIT1B, PRKAR2B, PDZK1P1, NMRK1, LAMA3,
MATN2, ZNF99, LTN1, CSTA

Study: PMC8519939
